Organism: Homo sapiens
Source: ChEA3 tissue library, fibroblast
Content: genes co-expressed with the factor in samples of this tissue

Co-expressed genes (300):
RP11-307A17.2, TCF23, TIMM8BP1, CCDC144A, SLFN12L, HAMP, CTC-457E21.4, CFAP107, C4BPB, AC156455.2, TOGARAM2, FCAR, SPN, NCMAP, IKZF3, PDE6A, RP5-1000K24.2, MEFV, ABCA13, OR1E1, CFAP221, COL28A1, FAM221A, IYD, KIR3DX1,
SEC14L6, ZNF674, BCL2L15, VAV1, LINC02898, FAM227A, RP11-44F14.1, VENTXP4, PTGES3L, AC005281.1, C2orf81, YWHAQP5, PIGR, TCERG1L, CAGE1, ANKLE1, PLIN5, TNFRSF9, TMC2, SV2C, ACSM2A, NPAP1, LY9, CEACAM22P, FAM153B,
CFAP92, CTB-167G5.6, AC110926.4, SPATA6L, PCDHGA8, ZNF713, RCSD1, GGT6, RNF125, VWA5B1, CATSPERG, LILRB1, DCDC1, ATP6V0D2, RP11-463C8.5, SIDT1, SLC26A8, SLC52A1, ARL11, DELEC1, TSLIG3C, ZNF429, ZNF793, AKR1B15, CFAP69,
SERPINA10, MTCO1P25, NOS1, TMEM40, PLEKHD1, CTCFL, RNF222, ARHGAP15, NLRC3, SLC19A3, CFAP97D1, STMND1, PRRG4, LDHAL6CP, OTUD6A, ZNF442, DNAAF1, RPS6KA5, NLRP12, RP11-294O2.1, GYG2P1, GPR82, MYLK3, RSPH10B, ZNF665,
MDS2, TERB1, AARD, RSPH10B2, ST18, CCDC198, SLC22A11, ATP1A4, ZNF169, ZNF383, PTPN7, RP11-536C10.3, TMEM105, UNC13C, FCRL2, EYS, MYCBPAP, TRPM6, PSPN, PCDHA4, SYT5, KLRD1, CYP4F11, CYP4F8, RP11-153M7.3,
SCIMP, CA5A, STRC, ATP10B, AC012454.4, TRIM73, SYTL1, NOTCH4, CR1, FAM47E, PLA2G2D, VSIG1, SLC15A2, TRIM58, CCL22, RPS6KL1, MYO1F, SLC14A2, CTC-281F24.3, MTND1P10, SGSM1, ACSM3, MZB1, AL023806.1, PON3,
CCL28, TCAM1P, HTN1, OCLN, CLEC7A, SLC47A2, ITK, GPR141, DRC8, CRTAM, KCNE1, RP1-274L7.4, TRPV3, SACK1F, HYAL4, SLC30A2, RASSF6, RP3-363L9.1, CRX, ADGRG2, MYO15A, REXO1L1P, SFTPB, SDR42E1, DIRAS2,
CIROZ, GLRA3, ESR2, POTEC, POU2AF1, PRSS40A, C5AR2, TTYH1, CD84, RDH16, DNASE1L3, GP2, TOR1AIP2, AL353898.1, RP11-74M13.4, CSNK1A1, CAPZA1, IQCF3, ZNF396, NPFFR1, RP11-586D19.1, ELMO1, RPS6P20, EPS15P1, GADL1,
FBXO27, CACNG8, NIBAN3, ACOT11, HTRA4, AP002962.1, CA6, CYP3A43, TM2D1, RP11-44D5.1, AC008565.1, KCNA7, GRM7, ACBD7, TRAPPC2, ZNF506, DGKB, RP11-382D8.5, NTRK3, CYTH4, SWSAP1, PPP5D1P, CYP1A2, MORN3, ASPA,
FAM9C, MAP3K15, RP1L1, ALDH1L1, ZNF716, AK9, RP11-444E17.6, RP11-583F2.1, MRPS17P1, NYAP2, SIGLEC8, LILRB5, ELOVL7, SEC14L4, CATIP, KIF6, FER1L5, SLC25A34, ZNF785, OTOA, CIMIP5, ZKSCAN3, ZNF844, LSM12, FFAR4,
COX6B2, NOS2P3, TBC1D27P, APOC1P1, ABHD1, EFHC1, IGSF6, FBXW10, IZUMO1, ZNF556, IL23R, PAAF1, CTD-3088G3.8, CHST6, CD300LG, LINC02210, AC016712.1, RP11-339B9.1, TSGA13, TRAPPC3L, TMEM191C, LAMB4, ZNF606, CCDC30, B3GNT6,
ZIM3, P2RX4, CEACAM1, CTB-134H23.3, SRARP, PAEP, KCNB1, CLEC3A, IZUMO2, RP5-1198O20.5, NR1I3, MDM4, DMBT1L1, GTF2IP7, RP11-266L9.1, MPV17L, DNAH3, ODCP, FNIP1, CACNB4, LYL1, GALR1, GNG7, DNAH7, HELB

Transcription factor: ZNF225 (zinc finger protein 225)
